Organism: Homo sapiens
Source: TargetScan Human 7.2
Method: predicted from conserved seed matches in 3' UTRs; 8mer sites are usually the strongest, then 7mer-m8 and 7mer-A1

Predicted targets whose best site is 7mer-a1 (156):
FZD8 CNOT2 RNF214 HECTD1 LARP4B NPTX2 DLG3 EIF2S2 AMD1 TET3 ACVR2B TAF4B KIRREL1 AGFG2 VWC2 KLF3 ACTN4 RAB2A NRDE2 SNX17 ARHGEF40 GTPBP1 HOXD11 PROK2 RORB
MEF2D IQSEC2 SCN2B DSEL CCNL1 ZER1 HSPA4 CRTC2 ETV6 MBD5 SLIT3 PCGF3 BMP2 LDLRAD4 PIK3CA CAND1 SAP30 CLIP4 EIF3A CYFIP1 NFYB HOXA11 BSDC1 MAP2K6 CYP26B1
CSMD2 BHLHE40 DCP2 XPOT TEAD3 ETV3 RER1 HUNK TMEM108 NCK1 ABR SCN1A PLEKHM3 LCA5 SHOC2 PDE3A EPHA8 PHRF1 FBXO42 NHLRC2 VAMP2 WNT2B JMY MED12L MFAP3L
UBE2H ELAC2 MEX3A MYLK TBX4 STK38L ZZZ3 UBE2E3 GABPB2 ZBTB43 SF1 GBX2 ABAT ZDHHC5 PAPPA2 CDC42BPG GABPA EDAR HLF FAF2 PMPCB NFIX CNTN4 HIPK2 TSPOAP1
DMXL1 PRPF38B KCNN3 SLC6A17 PTPRG PDPK1 CD47 RIPOR2 ATP8B2 MSX1 WNT3 ING1 OCRL HAPLN1 TGFA CYBRD1 GRAMD1B OSBP IGSF10 NRG2 AKT1 DZIP1L GAS7 ZCCHC24 TTLL7
SLC24A2 NTN1 PLCE1 PTEN CEMIP PPP1R3F UST NFKBIZ SHANK3 SNTB1 BMPER TACC1 ZNF516 SRCIN1 CHRM2 FAM216A MMP14 PRIMA1 ZCCHC14 ZC3H7B RC3H1 PLPP3 SHISA6 FOXD3 NMT1
NCKAP1 IL10 FABP2 PHF21A SMAD6 FOSB

Predicted targets whose best site is 7mer-m8 (227):
SLC6A11, PDE7A, PI4KB, STYX, SNX1, HAO1, PTPN21, CPT1A, GSE1, CSRNP3, MSL2, ZFAND6, SEC62, STRN, NBR1, MRTFB, GRIN2A, HAPSTR1, AP5M1, FOXN2, UNC5D, ADCY5, FAM107B, OSTM1, ARID4A,
MTURN, ZNF436, SRSF7, GJC1, ESRP1, RNF13, EPS8L2, SEMA3A, UBE2E2, YAF2, SOX1, SMARCA1, ZNF395, SCN5A, STOX2, CHIC2, CAPZA1, EFNB2, IKBKB, MGAT3, CHL1, CKAP2L, CNOT7, MMP16, MOB4,
DNAJB5, AFG3L2, ZNF281, EFNA5, MBTD1, MBNL1, MFN1, RABGAP1L, CEP41, CDK14, KCMF1, CNKSR3, BMPR2, KLHL3, DCTN6, TMEM65, ZNF697, NKAIN2, ARFGEF3, PAQR3, SNX29, POP1, IREB2, RAPGEF2, RBFOX3,
TCAIM, RORA, AEBP2, ANXA4, CDH2, GOLM2, MINDY2, RAB4A, ARHGEF26, TUBB, PRKG1, CD2AP, ZNF566, CRTAP, ECE1, WBP4, LIMK1, PAX6, MEIS1, PIANP, XKR8, ST3GAL3, GRIA1, ESYT2, KCNJ3,
NCOA3, FNIP2, PPARGC1B, HOXB3, TXNDC5, AMER2, CDH6, NCBP3, GSK3B, ACLY, TCF12, OPA1, TLN1, PDE3B, MSN, SEPHS1, NUP37, AFF1, ADGRA2, ZFHX4, PDE7B, B4GAT1, DIP2C, CLIC4, LRRC15,
EGLN1, AMFR, RBPJ, CNBP, AC012215.1, CHSY1, FYN, LCOR, SPRED1, FLT1, CACNA1C, TNRC6B, QKI, CASR, GFRA2, EPB41, RBM33, TUT4, GABRB3, SUN2, SEC63, OXR1, SLC6A1, AP2A1, UBN2,
BICD2, LRP1, MBNL2, NF1, TANC1, HEY2, ZEB1, TGFBR1, SCN3B, MDFIC, HK1, BAZ2B, PAPOLA, ZFAND5, TIMP2, NKD1, KCNK12, HSPE1-MOB4, PCDH19, PPP1R12A, JCAD, VSNL1, HCN1, ATAD5, MAP3K21,
PPP1R9A, KMT2A, ABCA1, KIAA0087, CA5B, UCHL3, SLC35F5, SCOC, FLJ20373, GREM1, NPTX1, PTPN12, RBMS1, ANKRD40, KDR, RSBN1, PLXNA4, APBB2, PPM1A, PTPN11, UBAP1, CFL2, GATAD2B, NR6A1, GIT2,
ZNF521, TMX4, LYSMD3, CREBRF, CCDC93, TECPR2, TLL2, RAB3GAP2, ACTC1, TULP4, ONECUT2, ZDHHC17, GTPBP10, SPAG9, LIN7A, INO80D, ABCG1, EBF1, SPAG7, ADAMTS3, MAL2, SLC25A16, TLN2, PLCG1, FLRT3,
PKIA, SLTM

Predicted targets whose best site is 8mer (239):
ABCE1, ADAM10, ADGRL2, ADNP, AFAP1L2, AFF3, AFF4, AGPAT3, ANTXR2, APP, ARHGAP20, ARHGAP5, ARHGAP6, ARID2, ARL2BP, ATF2, ATMIN, BACE1, BIRC3, BNC2, C11orf58, CAPZA2, CBL, CBX4, CCL22,
CCNE2, CCNG2, CDC73, CDH20, CDK19, CDYL2, CEBPA, CEBPB, CELF2, CEP350, CEP85L, CHD6, CHD7, CHMP5, CILK1, CNOT8, COA8, COG3, COQ10B, CREB1, CRK, CRNKL1, DCLK1, DENND4A, DESI1,
DIAPH2, DMD, DNAJB14, DNAJC6, DOK6, DORIP1, DR1, DSG3, DST, DYRK1A, EGR2, ELOVL7, EP300, ETV5, EYA1, FAM135A, FBXL3, FEZF1, FNIP1, FOXG1, FOXO1, FREM1, FZD5, G2E3, GLG1,
GOPC, GPR27, GPR50, GPRIN3, H3-3B, HCFC1, HEG1, HES1, HGF, HOMER1, HSPH1, ID4, IL1RAPL1, IL7R, INHBB, JMJD1C, KDM7A, KIF20A, KLF7, KLF8, KTN1, LARP1, LRCH2, LRP1B, LSAMP,
LTBP1, MAP2, MAPK1IP1L, MARCHF9, MCFD2, MED13, MGAT4A, MON2, MSI2, MYLK4, MYO10, MYO9A, NCOA2, NFIA, NFIB, NIPBL, NOG, NPY1R, NR2F2, NUAK1, NUMBL, OCIAD1, P2RY1, PAPPA, PARP8,
PAXIP1, PCDH10, PCDHA1, PCDHA10, PCDHA11, PCDHA12, PCDHA13, PCDHA2, PCDHA3, PCDHA4, PCDHA5, PCDHA6, PCDHA7, PCDHA8, PCDHA9, PCDHAC1, PCDHAC2, PDE4A, PDE4D, PDE8B, PDZD8, PELI1, PHACTR2, PHACTR3, PIKFYVE,
PITPNC1, PLD5, PLPPR4, PLXNA2, PLXNC1, PNRC1, POU4F1, PPP2R2C, PPTC7, PRKAB2, PRKCA, PRRC2C, PURG, RAB10, RAB1A, RAB5B, RAI1, RANBP9, RASA2, RASSF8, RBFOX2, RBM27, RCAN1, RECK, RELCH,
RFX4, RGS7BP, RIC1, RNF11, RNF38, RNF44, RYBP, SATB1, SCAF4, SCYL2, SEC23A, SEMA3D, SEMA5A, SETD1B, SETD2, SEZ6, SKI, SLC30A1, SLC6A5, SLK, SMG1, SNTB2, SOX4, SP3, SPPL2A,
SPPL3, SRPK2, ST8SIA2, STX17, STXBP5, TAFA2, TAOK1, TBC1D9, TCF4, TENM1, TLE4, TLX3, TMEFF2, TMEM38B, TNRC6A, TRAPPC8, TRPM3, TRPV3, TSC22D2, TTBK2, UBA6, UBE2J1, UGCG, USP30, UVRAG,
VCPIP1, VEGFC, WDR20, WRN, YOD1, YTHDF3, ZBTB38, ZDHHC9, ZEB2, ZFAND4, ZNF423, ZNF771, ZNF81, ZSWIM6

microRNA family: miR-369-3p
